# mitochondrial fatty acid beta-oxidation multienzyme complex

Organism: Drosophila melanogaster
Source: Gene Ontology annotations
Aspect: cellular component
Evidence codes: IBA biological aspect of ancestor; IEA electronic annotation; ISS sequence or structural similarity

A multienzyme complex possessing three activities in two subunits (alpha and beta) that catalyzes three steps of the fatty acid beta-oxidation cycle within the mitochondrial matrix. The alpha subunit comprises the enoyl-CoA hydratase (ECH) and 3-hydroxyacyl-CoA dehydrogenase (HACD) activities, and the beta subunit contains the acetyl-CoA C-acyltransferase (KACT)/thiolase activity.

Genes annotated directly (2):
- Mtpalpha (Mitochondrial trifunctional protein alpha subunit): part of, IEA; IBA
- Mtpbeta (Mitochondrial trifunctional protein beta subunit): part of, ISS; IBA

Identifier: GO:0016507
Parent terms: is a fatty acid beta-oxidation multienzyme complex; is a mitochondrial protein-containing complex; part of mitochondrial matrix
